# GOBP_MESODERMAL_CELL_FATE_COMMITMENT

Organism: Homo sapiens
Source: MSigDB 2026.2.Hs, GO biological process

mesodermal cell fate commitment

Members (9):
- DKK1 (dickkopf Wnt signaling pathway inhibitor 1)
- EYA2 (EYA transcriptional coactivator and phosphatase 2)
- HOXA11 (homeobox A11)
- KLF4 (KLF transcription factor 4)
- MESP1 (mesoderm posterior bHLH transcription factor 1)
- PAX2 (paired box 2)
- SIX2 (SIX homeobox 2)
- TRIM15 (tripartite motif containing 15)
- WNT3A (Wnt family member 3A)

Exact source: GO:0001710
